Organism: Caenorhabditis elegans
Source: WormBase phenotype annotations

Genes whose perturbation gives this phenotype (30):
- acs-3 (Long-chain-fatty-acid--CoA ligase): (RNAi) WBPaper00025054
- atln-1 (GB1/RHD3-type G domain-containing protein): (RNAi) WBPaper00025054
- atn-1 (Alpha-actinin, sarcomeric): (RNAi) WBPaper00025054
- baf-1 (Barrier-to-autointegration factor 1): (allele) WBPaper00028895
- ima-2 (Importin subunit alpha-2): (RNAi) WBPaper00025054
- imb-1 (Importin N-terminal domain-containing protein): (RNAi) WBPaper00025054
- lmn-1 (Lamin-1): (RNAi) WBPaper00025054
- mel-28 (Protein mel-28): (allele) WB:WBVar00249149; (allele) WB:WBVar00249199; (RNAi) WBPaper00025054; 1 more
- memi-3 (MEiosis-to-MItosis transition associated): (RNAi) WBPaper00025054
- npp-1 (Nucleoporin Nup54 alpha-helical domain-containing protein): (RNAi) WBPaper00025054
- npp-10 (Nuclear pore complex protein Nup98): (RNAi) WBPaper00025054
- npp-11 (Nsp1_C domain-containing protein): (RNAi) WBPaper00025054
- npp-13 (Nuclear pore protein): (RNAi) WBPaper00025054
- npp-19 (Nucleoporin NUP35): (RNAi) WBPaper00025054
- npp-2 (Nuclear pore complex protein Nup85): (RNAi) WBPaper00025054
- npp-22 (Nucleoporin ndc-1): (RNAi) WBPaper00025054
- npp-4 (Nucleoporin p58/p45): (RNAi) WBPaper00025054
- npp-6 (NUP160 middle TPR domain-containing protein): (RNAi) WBPaper00025054
- npp-7 (RanBP2-type domain-containing protein): (RNAi) WBPaper00025054
- npp-8 (Nucleoporin Nup133/Nup155-like C-terminal domain-containing protein;Nucleoporin Nup133/Nup155-like N-terminal domain-containing protein;Nucleoporin_N domain-containing protein): (RNAi) WBPaper00025054
- npp-9 (Nuclear Pore complex Protein): (RNAi) WBPaper00025054
- ooc-5 (Torsin-like protein): (RNAi) WBPaper00025054
- ran-1 (GTP-binding nuclear protein ran-1): (RNAi) WBPaper00025054
- ran-2 (Ran GTPase-activating protein 2): (RNAi) WBPaper00025054
- ran-3 (Regulator of chromosome condensation): (RNAi) WBPaper00025054
- ran-4 (putative nuclear transport factor 2): (RNAi) WBPaper00025054
- samp-1 (Transmembrane protein 201 homolog): (RNAi) WBPaper00025054
- spcs-1 (Signal peptidase complex subunit 1): (RNAi) WBPaper00025054
- spe-42 (Dendritic cell-specific transmembrane protein-like domain-containing protein): (RNAi) WBPaper00025054
- xpo-2 (Exportin-2;Exportin-2 C-terminal domain-containing protein): (RNAi) WBPaper00025054

Further genes annotated to more specific terms (151):
air-1, air-2, anc-1, aos-1, arp-1, aspm-1, atad-3, attf-2, ben-1, bir-1, cap-2, cdc-25.1, cdk-1, chs-1, cin-4, cks-1, cmd-1, cpg-1, cpg-2, cpsf-2, cpsf-4, csg-1, csg-2, csg-4, csg-6,
csg-7, csg-8, cul-2, cul-3, cyb-1, cyb-2.1, cyb-2.2, cye-1, cyk-4, dad-1, dhc-1, dlc-1, dli-1, dmo-2, dmo-5, dmo-6, dnc-1, dnc-2, dnc-4, dnc-5, dyci-1, dyrb-1, elb-1, elc-1, emb-27,
emb-30, emb-34, emb-8, F33D11.10, faf-1, fars-1, gex-3, gna-2, goa-1, gpa-16, gpb-1, gpc-2, gpr-1, gpr-2, gtf-2H3, icp-1, ify-1, K06A5.2, K07C11.11, klp-15, klp-16, klp-18, knl-2, knl-3, let-754,
let-99, lin-5, lis-1, mbk-2, mei-1, mei-2, mesp-1, mix-1, mlc-4, mtr-4, ndc-80, npl-4.1, npl-4.2, nud-1, nup-1, nup-2, nxt-1, ostd-1, par-5, pfd-2, pfd-3, pfd-5, pid-3, pll-1, pnm-2,
pnm-3, pnm-4, pnm-5, pnm-6, pola-1, pole-3, ptr-2, puf-3, R06C1.15, rbx-1, rga-3, rnr-1, rnr-2, rot-1, rpa-1, rsa-1, ruvb-1, ruvb-2, sart-3, sds-22, sep-1, smc-4, spd-2, spd-5, such-1,
syf-1, T04A8.7, T10B5.3, T16G12.1, tac-1, tba-1, tba-2, tba-4, tbb-1, tbb-2, tbg-1, top-2, txdc-9, ubc-12, unc-37, unc-45, unc-83, unc-84, vrk-1, wdr-20, wve-1, Y19D2B.1, ZK1127.5, ZK688.9, zyg-11,
zyg-9

Phenotype: pronuclear nuclear appearance defective early emb
The morphology of pronuclei and nuclei are defective in the early embryo. In C. elegans, this defect is often characterized by pronuclei and nuclei that are small or missing altogether and are often accompanied by spindle defects.
Identifier: WBPhenotype:0001034
Parent terms: is a early embryonic lethal; is a pronuclear nuclear appearance variant emb
Child terms with annotated genes: pronucleus centrosomes defective early emb (167)
